oxidative stress resistance: increased (hydrogen peroxide)
Saccharomyces cerevisiae S288C, Saccharomyces Genome Database phenotype annotations

Parent terms: is a oxidative stress resistance: increased

Genes whose perturbation gives this phenotype (400):
- AAG1: null, homozygous diploid, increased resistance to oxidative stress toxicity induced by H2O2 PMID:38713053
- ADD66: null, homozygous diploid, competitive growth PMID:16738548
- ADE1: null, homozygous diploid, competitive growth PMID:16738548
- ADE3: null, homozygous diploid, competitive growth PMID:16738548
- ADE4: null, homozygous diploid, competitive growth PMID:16738548
- ADE57: null, homozygous diploid, competitive growth PMID:16738548
- ADE8: null, homozygous diploid, competitive growth PMID:16738548
- ADH1 (alcohol dehydrogenase ADH1): overexpression, classical genetics PMID:17975074
- ADO1: null, homozygous diploid, competitive growth PMID:16738548
- ADY2: null, classical genetics PMID:28606754
- AIF1: null, classical genetics, growth improved relative to wt; similar result in liquid media at 2 mM H2O2 PMID:38467538
- AIM14: null, classical genetics PMID:22586098
- AIM25: null, classical genetics, increased resistance during both respiratory and fermentative growth conditions, and in both log and PMID:27922823
- AIM29: null, homozygous diploid, competitive growth PMID:16738548
- AIR2: null, homozygous diploid, competitive growth PMID:16738548
- ALD3: null, homozygous diploid, competitive growth PMID:16738548
- ALF1: null, homozygous diploid, competitive growth PMID:16738548
- ALO1: overexpression, homozygous diploid PMID:10094636
- APT1: null, homozygous diploid, competitive growth PMID:16738548
- APT2: null, homozygous diploid, competitive growth PMID:16738548
- ARO2: null, homozygous diploid, competitive growth PMID:16738548
- ARR2: null, homozygous diploid, competitive growth PMID:16738548
- ARR3: null, homozygous diploid, competitive growth PMID:16738548
- ARX1: null, homozygous diploid, competitive growth PMID:16738548
- ASC1: null, homozygous diploid, competitive growth PMID:16738548
- ASM4: null, homozygous diploid, competitive growth PMID:16738548
- ATE1: null, classical genetics PMID:27685622
- ATG14: null, homozygous diploid, competitive growth PMID:16738548
- ATS1: null, homozygous diploid, competitive growth PMID:16738548
- AZF1: null, classical genetics, YPD | post-diauxic, increased resistance to oxidative stress induced by H2O2 in post-diauxic phase cells grown in glucos PMID:38029141
- BAS1: null, homozygous diploid, competitive growth PMID:16738548
- BLI1: null, homozygous diploid, competitive growth PMID:16738548
- BMH1: null, homozygous diploid, competitive growth PMID:16738548; null, classical genetics PMID:19805817
- BRR1: null, homozygous diploid, competitive growth PMID:16738548
- BUD21: null, homozygous diploid, competitive growth PMID:16738548
- BUD9: null, homozygous diploid, competitive growth PMID:16738548
- CBC2: null, homozygous diploid, competitive growth PMID:16738548
- CBF1 (Cbf1p): null, homozygous diploid, competitive growth PMID:16738548
- CBT1: null, homozygous diploid, competitive growth PMID:16738548
- CCH1: null, classical genetics PMID:28576969; reduction of function, classical genetics PMID:28576969
- CCP1: overexpression, homozygous diploid, YPD PMID:33597082
- CDC34: overexpression, classical genetics PMID:17090950
- CDC50: null, homozygous diploid, competitive growth PMID:16738548
- CDC55: null, classical genetics PMID:28988886
- CHS2: overexpression, classical genetics, increased resistance to H2O2 relative to wt PMID:39245192
- CNE1: null, homozygous diploid, competitive growth PMID:16738548
- CNL1: null, homozygous diploid, competitive growth PMID:16738548
- CTT1: overexpression, classical genetics, resistance to diamide and menadione is also increased PMID:21081499
- CWC15: null, homozygous diploid, competitive growth PMID:16738548
- CYC8: null, classical genetics, significant increase in survival of the null mutant compared to wt cells treated with H2O2 where sur PMID:37566621
- CYR1 (adenylate cyclase): unspecified, classical genetics PMID:11292860
- DBP3: null, homozygous diploid, competitive growth PMID:16738548
- DBR1: null, homozygous diploid, competitive growth PMID:16738548
- DCK1: null, homozygous diploid, competitive growth PMID:16738548
- DFG5: null, homozygous diploid, competitive growth PMID:16738548
- DHH1: null, homozygous diploid, competitive growth PMID:16738548
- DID4: null, homozygous diploid, competitive growth PMID:16738548
- DUF1 (Duf1p): null, homozygous diploid, competitive growth PMID:16738548
- DUS1: null, homozygous diploid, competitive growth PMID:16738548
- ECL1: overexpression, classical genetics PMID:19966476
- ECM1: null, homozygous diploid, competitive growth PMID:16738548
- EDC3 (Edc3p): null, homozygous diploid, competitive growth PMID:16738548
- EFT2: null, homozygous diploid, competitive growth PMID:16738548
- EGO4: overexpression, classical genetics PMID:27853904
- ELP2: null, homozygous diploid, competitive growth PMID:16738548
- ELP3: null, homozygous diploid, competitive growth PMID:16738548
- ELP4: null, homozygous diploid, competitive growth PMID:16738548
- ELP6: null, homozygous diploid, competitive growth PMID:16738548
- EMC2: null, homozygous diploid, competitive growth PMID:16738548
- EMC3: null, homozygous diploid, competitive growth PMID:16738548
- ERV14: null, homozygous diploid, competitive growth PMID:16738548
- FAS1: null, heterozygous diploid PMID:17936191
- FET3: null, systematic mutation set PMID:27094270
- FRM2 (type II nitroreductase): null, classical genetics, stationary phase PMID:19904831
- FSH3 (putative serine hydrolase): null, classical genetics, growth increased relative to wt after hydrogen peroxide treatment PMID:30776074
- FTR1: null, systematic mutation set PMID:27094270
- FUM1: null, homozygous diploid, competitive growth PMID:16738548
- FYV12: null, homozygous diploid, competitive growth PMID:16738548
- FYV5: null, homozygous diploid, competitive growth PMID:16738548
- FYV7: null, homozygous diploid, competitive growth PMID:16738548
- GAL11: reduction of function, classical genetics PMID:35369708
- GCN2: null, homozygous diploid, competitive growth PMID:16738548
- GEP7: null, homozygous diploid, competitive growth PMID:16738548
- GEX1: overexpression, classical genetics PMID:21490148
- GIS4: null, homozygous diploid, competitive growth PMID:16738548
- GLN3: null, homozygous diploid, competitive growth PMID:16738548
- GLO2: null, homozygous diploid, competitive growth PMID:16738548
- GOS1: null, homozygous diploid, competitive growth PMID:16738548
- GPA2 (guanine nucleotide-binding protein subunit alpha): null, homozygous diploid, competitive growth PMID:16738548
- GPR1: null, homozygous diploid, competitive growth PMID:16738548
- GPX1: overexpression, classical genetics, resistance to diamide and menadione is also increased PMID:21081499
- GRX4: overexpression, classical genetics PMID:20889785
- GSH1: overexpression, classical genetics, resistance to diamide and menadione is also increased PMID:21081499
- GTR1: null, homozygous diploid, competitive growth PMID:16738548; reduction of function, classical genetics, inactive GDP-bound mutant displays increased resistance to H2O2-induced oxidative stress; similar re PMID:35158208
- GTR2: null, homozygous diploid, competitive growth PMID:16738548; activation, classical genetics, active GDP-bound mutant displays increased resistance to H2O2-induced oxidative stress PMID:35158208; reduction of function, classical genetics, inactive GTP-bound mutant displays increased resistance to H2O2-induced oxidative stress PMID:35158208
- HCM1: overexpression, classical genetics PMID:20847055; overexpression, classical genetics, increased viability 48 hours after H2O2 treatment for 60 min PMID:24835838
- HCR1: null, homozygous diploid, competitive growth PMID:16738548
- HEH2: null, homozygous diploid, competitive growth PMID:16738548
- HGH1: null, homozygous diploid, competitive growth PMID:16738548
- HHT2: null, homozygous diploid, competitive growth PMID:16738548
- HMX1: overexpression, classical genetics, resistance to diamide and menadione is also increased PMID:21081499
- HNT2: null, homozygous diploid, competitive growth PMID:16738548
- HPT1: null, homozygous diploid, competitive growth PMID:16738548
- HSL7: null, homozygous diploid, competitive growth PMID:16738548
- HSP78: null, homozygous diploid, competitive growth PMID:16738548
- HTZ1 (histone H2AZ): null, homozygous diploid, competitive growth PMID:16738548
- IDH2: null, homozygous diploid, competitive growth PMID:16738548
- IES2: null, homozygous diploid, competitive growth PMID:16738548
- IES5: null, homozygous diploid, competitive growth PMID:16738548
- IKI3: null, homozygous diploid, competitive growth PMID:16738548
- IRC13 (Irc13p): null, homozygous diploid, competitive growth PMID:16738548
- IRC6: null, homozygous diploid, competitive growth PMID:16738548
- ISR1 (putative protein kinase ISR1): null, homozygous diploid, competitive growth PMID:16738548
- IST3: null, homozygous diploid, competitive growth PMID:16738548
- ITC1: null, homozygous diploid, competitive growth PMID:16738548
- IZH4: null, homozygous diploid, competitive growth PMID:16738548
- JJJ1: null, homozygous diploid, competitive growth PMID:16738548
- KAP122: null, homozygous diploid, competitive growth PMID:16738548
- KAP123: null, homozygous diploid, competitive growth PMID:16738548
- KTI12: null, homozygous diploid, competitive growth PMID:16738548
- LAC1: null, homozygous diploid, competitive growth PMID:16738548
- LCB1: repressible, classical genetics PMID:22319457
- LCB2: repressible, classical genetics PMID:22319457
- LHS1: null, homozygous diploid, competitive growth PMID:16738548
- LMO1: null, homozygous diploid, competitive growth PMID:16738548
- LSM1: null, homozygous diploid, competitive growth PMID:16738548
- LST4: null, homozygous diploid, competitive growth PMID:16738548
- MAD3: null, homozygous diploid, competitive growth PMID:16738548
- MCM21: null, homozygous diploid, competitive growth PMID:16738548
- MCR1: overexpression, classical genetics PMID:11420140; null, homozygous diploid, competitive growth PMID:16738548
- MCY1: null, homozygous diploid, competitive growth PMID:16738548
- MDL1: null, classical genetics PMID:12875842
- MDM1: null, classical genetics, increased tolerance to H2O2-induced oxidative stress relative to wt cells PMID:42202073
- MDM34: null, homozygous diploid, competitive growth PMID:16738548
- MET16: null, homozygous diploid, competitive growth PMID:16738548
- MET17: null, homozygous diploid, competitive growth PMID:16738548
- MET22: null, homozygous diploid, competitive growth PMID:16738548
- MGA2: null, homozygous diploid, competitive growth PMID:16738548
- MGE1: unspecified, classical genetics PMID:23345595
- MKK1: null, homozygous diploid, competitive growth PMID:16738548
- MMS2: null, homozygous diploid, competitive growth PMID:16738548
- MOH1: null, classical genetics, better survival than wt in the presence of H2O2, an oxidative stress inducer PMID:42404825
- MSL1: null, homozygous diploid, competitive growth PMID:16738548
- MSN4: null, homozygous diploid, competitive growth PMID:16738548
- MTC7: null, homozygous diploid, competitive growth PMID:16738548
- MUD2: null, homozygous diploid, competitive growth PMID:16738548
- MXR1: overexpression, classical genetics, resistance to diamide and menadione is also increased PMID:21081499
- MXR2: overexpression, classical genetics PMID:19049972
- MYG1: null, homozygous diploid, competitive growth PMID:16738548
- NCS2: null, homozygous diploid, competitive growth PMID:16738548
- NCS6: null, homozygous diploid, competitive growth PMID:16738548
- NEW1: null, homozygous diploid, competitive growth PMID:16738548
- NHP10 (Nhp10p): null, homozygous diploid, competitive growth PMID:16738548
- NHX1: null, homozygous diploid, competitive growth PMID:16738548
- NMA111: null, classical genetics PMID:14657274; reduction of function, classical genetics PMID:14657274
- NOP12 (rRNA-processing protein NOP12): null, homozygous diploid, competitive growth PMID:16738548
- NOT3: null, homozygous diploid, competitive growth PMID:16738548
- NQM1: null, classical genetics PMID:25887987
- NUP100: null, homozygous diploid, competitive growth PMID:16738548
- NUP2: null, homozygous diploid, competitive growth PMID:16738548
- NUP60: null, homozygous diploid, competitive growth PMID:16738548
- NUR1 (Nur1p): null, homozygous diploid, competitive growth PMID:16738548
- NUT1 (Nut1p): null, homozygous diploid, competitive growth PMID:16738548
- OSH6: null, homozygous diploid, competitive growth PMID:16738548
- OSI1: null, classical genetics PMID:28479370; overexpression, classical genetics PMID:28479370
- PAC10: null, homozygous diploid, competitive growth PMID:16738548
- PDP3 (Pdp3p): null, classical genetics PMID:28903324; reduction of function, classical genetics PMID:28903324
- PEX1: null, homozygous diploid, competitive growth PMID:16738548
- PEX10: null, homozygous diploid, competitive growth PMID:16738548
- PEX15 (Pex15p): null, homozygous diploid, competitive growth PMID:16738548
- PEX3: null, homozygous diploid, competitive growth PMID:16738548
- PEX31: null, homozygous diploid, competitive growth PMID:16738548
- PEX32: null, homozygous diploid, competitive growth PMID:16738548
- PEX4: overexpression, classical genetics PMID:17090950
- PFK1: null, homozygous diploid, competitive growth PMID:16738548
- PHO91: null, classical genetics, increased resistance to peroxide PMID:36753030
- PHR1: null, homozygous diploid, competitive growth PMID:16738548
- PIH1: null, homozygous diploid, competitive growth PMID:16738548
- PIN2: null, homozygous diploid, competitive growth PMID:16738548
- PMT5: null, homozygous diploid, competitive growth PMID:16738548
- POG1: overexpression, homozygous diploid PMID:23800735
- POX1 (acyl-CoA oxidase): null, homozygous diploid, competitive growth PMID:16738548
- PPM1: null, homozygous diploid, competitive growth PMID:16738548
- PRR1 (serine/threonine protein kinase PRR1): null, homozygous diploid, competitive growth PMID:16738548
- PRS3: null, homozygous diploid, competitive growth PMID:16738548
- PRX1: overexpression, classical genetics, minimal medium PMID:19332553
- PSG1: null, homozygous diploid, competitive growth PMID:16738548
- PUB1: null, homozygous diploid, competitive growth PMID:16738548
- PUF2: null, homozygous diploid, competitive growth PMID:16738548
- PUF6: null, homozygous diploid, competitive growth PMID:16738548
- PUP2 (proteasome core particle subunit alpha 5): activation, classical genetics PMID:30940569
- QDR2: null, classical genetics PMID:23106982
- RAD30: null, heterozygous diploid, YNB PMID:30366994
- RAD6: overexpression, classical genetics PMID:17090950
- RAS2 (Ras family GTPase RAS2): null, classical genetics, YPD | post-diauxic, increased growth in the presence of oxidative stress induced by H2O2 in post-diauxic phase cells gro PMID:38029141; null, classical genetics, increased resistance to hydrogen peroxide induced oxidative stress PMID:40924759
- RCI50: null, homozygous diploid, competitive growth PMID:16738548
- RCY1: null, homozygous diploid, competitive growth PMID:16738548
- REI1: null, homozygous diploid, competitive growth PMID:16738548
- REV1: overexpression, classical genetics, enhanced cell growth and a 1.1-fold increase in the survival rate in oxidatively stressed cells PMID:32005731; overexpression, classical genetics, enhanced cell growth and a 1.1-fold increase in the survival rate of oxidatively stressed cells PMID:32005731
- RGS2: overexpression, classical genetics PMID:21255223
- RHO5: null, classical genetics, hyper-resistant PMID:40924759
- RLF2: null, homozygous diploid, competitive growth PMID:16738548
- RNH202: null, homozygous diploid, competitive growth PMID:16738548
- ROM1: null, homozygous diploid, competitive growth PMID:16738548
- RPA14: null, homozygous diploid, competitive growth PMID:16738548
- RPA34: null, homozygous diploid, competitive growth PMID:16738548
- RPD3: null, classical genetics PMID:23878396
- RPH1: null, homozygous diploid, competitive growth PMID:16738548
- RPL11B: null, homozygous diploid, competitive growth PMID:16738548
- RPL12A: null, homozygous diploid, competitive growth PMID:16738548
- RPL13A: null, homozygous diploid, competitive growth PMID:16738548
- RPL16B: null, homozygous diploid, competitive growth PMID:16738548
- RPL17B: null, homozygous diploid, competitive growth PMID:16738548
- RPL19A: null, homozygous diploid, competitive growth PMID:16738548
- RPL23A: null, homozygous diploid, competitive growth PMID:16738548
- RPL23B: null, homozygous diploid, competitive growth PMID:16738548
- RPL24A: null, homozygous diploid, competitive growth PMID:16738548
- RPL24B: null, homozygous diploid, competitive growth PMID:16738548
- RPL26B: null, homozygous diploid, competitive growth PMID:16738548
- RPL27B: null, homozygous diploid, competitive growth PMID:16738548
- RPL29: null, homozygous diploid, competitive growth PMID:16738548
- RPL2A: null, homozygous diploid, competitive growth PMID:16738548
- RPL31B: null, homozygous diploid, competitive growth PMID:16738548
- RPL34A: null, homozygous diploid, competitive growth PMID:16738548
- RPL35B (60S ribosomal protein uL29 RPL35B): null, homozygous diploid, competitive growth PMID:16738548
- RPL36A: null, homozygous diploid, competitive growth PMID:16738548
- RPL37B: null, homozygous diploid, competitive growth PMID:16738548
- RPL4A: null, homozygous diploid, competitive growth PMID:16738548
- RPL6A: null, homozygous diploid, competitive growth PMID:16738548
- RPL6B: null, homozygous diploid, competitive growth PMID:16738548
- RPL8A: null, homozygous diploid, competitive growth PMID:16738548
- RPL8B: null, homozygous diploid, competitive growth PMID:16738548
- RPL9A: null, homozygous diploid, competitive growth PMID:16738548
- RPL9B: null, homozygous diploid, competitive growth PMID:16738548
- RPN11: overexpression, classical genetics PMID:17387467; gain of function, classical genetics PMID:19170243
- RPN9: null, classical genetics PMID:12147266
- RPP1B: null, homozygous diploid, competitive growth PMID:16738548
- RPS0A (40S ribosomal protein uS2 RPS0A): null, homozygous diploid, competitive growth PMID:16738548
- RPS10B: null, homozygous diploid, competitive growth PMID:16738548
- RPS11B: null, homozygous diploid, competitive growth PMID:16738548
- RPS14A: null, homozygous diploid, competitive growth PMID:16738548
- RPS16A: null, homozygous diploid, competitive growth PMID:16738548
- RPS17B: null, homozygous diploid, competitive growth PMID:16738548
- RPS18B: null, homozygous diploid, competitive growth PMID:16738548
- RPS19A: null, homozygous diploid, competitive growth PMID:16738548
- RPS1A: null, homozygous diploid, competitive growth PMID:16738548
- RPS21A: null, homozygous diploid, competitive growth PMID:16738548
- RPS21B: null, homozygous diploid, competitive growth PMID:16738548
- RPS23A: null, homozygous diploid, competitive growth PMID:16738548
- RPS24A: null, homozygous diploid, competitive growth PMID:16738548
- RPS24B: null, homozygous diploid, competitive growth PMID:16738548
- RPS25A: null, homozygous diploid, competitive growth PMID:16738548
- RPS26B: null, homozygous diploid, competitive growth PMID:16738548
- RPS28B: null, homozygous diploid, competitive growth PMID:16738548
- RPS29A: null, homozygous diploid, competitive growth PMID:16738548
- RPS29B: null, homozygous diploid, competitive growth PMID:16738548
- RPS30A: null, homozygous diploid, competitive growth PMID:16738548
- RPS30B: null, homozygous diploid, competitive growth PMID:16738548
- RPS4A: null, homozygous diploid, competitive growth PMID:16738548
- RPS4B: null, homozygous diploid, competitive growth PMID:16738548
- RPS6B: null, homozygous diploid, competitive growth PMID:16738548
- RRP8: null, homozygous diploid, competitive growth PMID:16738548
- RSA3 (Rsa3p): overexpression, classical genetics PMID:22093065
- RTG2: null, homozygous diploid, competitive growth PMID:16738548
- RTS1: null, homozygous diploid, competitive growth PMID:16738548
- RTT103: null, homozygous diploid, competitive growth PMID:16738548
- RUP1: null, homozygous diploid, competitive growth PMID:16738548
- SAC7: null, homozygous diploid, competitive growth PMID:16738548
- SAP155: null, homozygous diploid, competitive growth PMID:16738548
- SAP4 (Sap4p): null, homozygous diploid, competitive growth PMID:16738548
- SCD6 (Scd6p): null, classical genetics, increased tolerance to H2O2 stress, assayed using a colony-forming unit count assay and growth curve PMID:41517915
- SCH9: unspecified, classical genetics PMID:11292860; repressible, classical genetics PMID:22319457
- SCP1: null, classical genetics PMID:15024029
- SEM1: null, homozygous diploid, competitive growth PMID:16738548
- SGE1: null, homozygous diploid, competitive growth PMID:16738548
- SGF11 (SAGA histone acetyltransferase complex subunit SGF11): null, homozygous diploid, competitive growth PMID:16738548
- SIN4: null, homozygous diploid, competitive growth PMID:16738548
- SIR2: null, classical genetics, YPD | exponential, increased growth in the presence of oxidative stress induced by H2O2 in exponential phase cells grow PMID:38029141; null, classical genetics, SDC | post-diauxic, increased growth in the presence of oxidative stress induced by H2O2 in post-diauxic phase cells gro PMID:38029141; null, classical genetics, SDC | exponential, increased growth in the presence of oxidative stress induced by H2O2 in exponential phase cells grow PMID:38029141
- SIT4: null, classical genetics PMID:28988886
- SIW14: null, homozygous diploid, competitive growth PMID:16738548; null, classical genetics, mid-log phase, ~40% survival compared to 2% of wt cells PMID:31848224; null, classical genetics, post-diauxic shift, ~60% survival compared to 20% of wt cells PMID:31848224
- SIZ1: null, homozygous diploid, competitive growth PMID:16738548
- SKI8: null, homozygous diploid, competitive growth PMID:16738548
- SKY1: null, homozygous diploid, competitive growth PMID:16738548
- SLX9: null, homozygous diploid, competitive growth PMID:16738548
- SND2: null, homozygous diploid, competitive growth PMID:16738548
- SND3: null, homozygous diploid, competitive growth PMID:16738548
- SNT2: null, classical genetics PMID:23878396
- SNU66: null, homozygous diploid, competitive growth PMID:16738548
- SPT4 (transcription elongation factor SPT4): null, homozygous diploid, competitive growth PMID:16738548
- SRB8: null, homozygous diploid, competitive growth PMID:16738548
- SRO7: null, homozygous diploid, competitive growth PMID:16738548
- SRP40: null, homozygous diploid, competitive growth PMID:16738548
- SRY1: null, homozygous diploid, competitive growth PMID:16738548
- SSN2: null, homozygous diploid, competitive growth PMID:16738548
- SSN3: null, homozygous diploid, competitive growth PMID:16738548
- SSN8: null, homozygous diploid, competitive growth PMID:16738548
- STB5 (Stb5p): null, homozygous diploid, competitive growth PMID:16738548
- SWM2: null, homozygous diploid, competitive growth PMID:16738548
- SYO1: null, homozygous diploid, competitive growth PMID:16738548
- TCD2: null, homozygous diploid, competitive growth PMID:16738548
- TCO89: null, classical genetics PMID:19424415
- THP1: null, homozygous diploid, competitive growth PMID:16738548
- TIF1: null, homozygous diploid, competitive growth PMID:16738548
- TIM18: null, classical genetics PMID:17922641
- TIP41: null, homozygous diploid, competitive growth PMID:16738548
- TLD1: overexpression, classical genetics PMID:32295440; overexpression, classical genetics, increased resistance to H2O2 relative to wt PMID:39245192
- TMA19: null, homozygous diploid, competitive growth PMID:16738548; null, classical genetics PMID:16806052
- TMA23 (Tma23p): null, homozygous diploid, competitive growth PMID:16738548
- TOA2: conditional, classical genetics PMID:16835452
- TOM1: null, homozygous diploid, competitive growth PMID:16738548
- TOP1: null, homozygous diploid, competitive growth PMID:16738548
- TOR1: null, classical genetics PMID:19424415
- TPO1: null, classical genetics PMID:24136413
- TPP1: null, homozygous diploid, competitive growth PMID:16738548
- TRK1: null, homozygous diploid, competitive growth PMID:16738548
- TRM44: null, homozygous diploid, competitive growth PMID:16738548
- TRM82: null, homozygous diploid, competitive growth PMID:16738548
- TRM9: null, homozygous diploid, competitive growth PMID:16738548
- TRP3: null, homozygous diploid, competitive growth PMID:16738548
- TSR3: null, homozygous diploid, competitive growth PMID:16738548
- TUB3 (alpha-tubulin TUB3): null, homozygous diploid, competitive growth PMID:16738548
- TUP1: null, classical genetics, significant increase in survival of the null mutant compared to wt cells treated with H2O2 where sur PMID:37566621
- UAF30: null, homozygous diploid, competitive growth PMID:16738548
- UBA4 (Uba4p): null, homozygous diploid, competitive growth PMID:16738548
- UBC11: overexpression, classical genetics PMID:17090950
- UBC12: overexpression, classical genetics PMID:17090950
- UBC13: overexpression, classical genetics PMID:17090950
- UBC4 (E2 ubiquitin-conjugating protein UBC4): overexpression, classical genetics PMID:17090950
- UBC6 (E2 ubiquitin-conjugating protein UBC6): overexpression, classical genetics PMID:17090950
- UBC7: overexpression, classical genetics PMID:17090950
- UBC8: null, homozygous diploid, competitive growth PMID:16738548; overexpression, classical genetics PMID:17090950
- UBC9: overexpression, classical genetics PMID:17090950
- UBX2: null, homozygous diploid, competitive growth PMID:16738548
- UBX3: null, homozygous diploid, competitive growth PMID:16738548
- UPS1: null, homozygous diploid, competitive growth PMID:16738548
- URA1: null, homozygous diploid, competitive growth PMID:16738548
- UTH1: null, homozygous diploid, competitive growth PMID:16738548; null, classical genetics PMID:20070376
- UTP30: null, homozygous diploid, competitive growth PMID:16738548
- VAC8: null, homozygous diploid, competitive growth PMID:16738548
- VAM7: null, homozygous diploid, competitive growth PMID:16738548
- VID28: null, homozygous diploid, competitive growth PMID:16738548
- VID30 (glucose-induced degradation complex subunit VID30): null, homozygous diploid, competitive growth PMID:16738548
- VMA4: null, homozygous diploid, competitive growth PMID:16738548
- VPS52: null, homozygous diploid, competitive growth PMID:16738548
- VPS69: null, homozygous diploid, competitive growth PMID:16738548
- VTC1: null, homozygous diploid, competitive growth PMID:16738548
- VTC4: null, homozygous diploid, competitive growth PMID:16738548; null, classical genetics PMID:34070801
- YAP5: null, classical genetics, growth improved relative to wt; similar result in liquid media at 3 mM H2O2 PMID:38467538
- YAP7: null, homozygous diploid, competitive growth PMID:16738548
- YBL055C: null, classical genetics PMID:15657035
- YCR064C: null, homozygous diploid, competitive growth PMID:16738548
- YCR102C: overexpression, classical genetics PMID:31374572
- YDL009C: null, homozygous diploid, competitive growth PMID:16738548
- YDL062W: null, homozygous diploid, competitive growth PMID:16738548
- YDL094C: null, homozygous diploid, competitive growth PMID:16738548
- YDL162C: null, homozygous diploid, competitive growth PMID:16738548
- YDR248C: null, homozygous diploid, competitive growth PMID:16738548
- YDR274C: null, homozygous diploid, competitive growth PMID:16738548
- YDR278C: null, homozygous diploid, competitive growth PMID:16738548
- YDR417C: null, homozygous diploid, competitive growth PMID:16738548
- YDR442W: null, homozygous diploid, competitive growth PMID:16738548
- YER066C-A: null, homozygous diploid, competitive growth PMID:16738548
- YER137C: null, homozygous diploid, competitive growth PMID:16738548
- YET1: null, homozygous diploid, competitive growth PMID:16738548
- YGL072C: null, homozygous diploid, competitive growth PMID:16738548
- YGL214W: null, homozygous diploid, competitive growth PMID:16738548
- YGR064W: null, homozygous diploid, competitive growth PMID:16738548
- YGR117C: null, homozygous diploid, competitive growth PMID:16738548
- YGR269W: null, homozygous diploid, competitive growth PMID:16738548
- YIG1: null, classical genetics, slight increase relative to wildtype PMID:19424415
- YKL063C: null, homozygous diploid, competitive growth PMID:16738548
- YKL069W: null, homozygous diploid, competitive growth PMID:16738548; overexpression, classical genetics PMID:19049972
- YKL123W: null, homozygous diploid, competitive growth PMID:16738548
- YKL147C: null, homozygous diploid, competitive growth PMID:16738548
- YLL044W: null, homozygous diploid, competitive growth PMID:16738548
- YLR111W: null, homozygous diploid, competitive growth PMID:16738548
- YLR278C: null, homozygous diploid, competitive growth PMID:16738548
- YLR358C: null, homozygous diploid, competitive growth PMID:16738548
- YLR366W: null, homozygous diploid, competitive growth PMID:16738548
- YLR434C: null, homozygous diploid, competitive growth PMID:16738548
- YML009W-B: null, homozygous diploid, competitive growth PMID:16738548
- YML012C-A: null, homozygous diploid, competitive growth PMID:16738548
- YML047W-A: null, homozygous diploid, competitive growth PMID:16738548
- YML094C-A: null, homozygous diploid, competitive growth PMID:16738548
- YML108W (uncharacterized protein): null, homozygous diploid, competitive growth PMID:16738548
- YML122C: null, homozygous diploid, competitive growth PMID:16738548
- YMR193C-A: null, homozygous diploid, competitive growth PMID:16738548
- YMR262W: null, homozygous diploid, competitive growth PMID:16738548
- YNL109W: null, homozygous diploid, competitive growth PMID:16738548
- YNL120C: null, homozygous diploid, competitive growth PMID:16738548
- YNL226W: null, homozygous diploid, competitive growth PMID:16738548
- YOR309C: null, homozygous diploid, competitive growth PMID:16738548
- YPL068C: null, homozygous diploid, competitive growth PMID:16738548
- YPL102C: null, homozygous diploid, competitive growth PMID:16738548
- YPL205C: null, homozygous diploid, competitive growth PMID:16738548
- YSA1 (ADP-ribose diphosphatase): null, classical genetics, 40% survival after 3 hrs treatment vs 1% in wildtype cells; decreased halo size in halo assays PMID:19251690
- YVC1: null, classical genetics, similar to the levels of resistance observed in the null mutant and in loss of function cysteine mut PMID:27708136; null, classical genetics PMID:27708136
- ZNG1: null, homozygous diploid, competitive growth PMID:16738548
- ZRT3: null, homozygous diploid, competitive growth PMID:16738548
- ZWF1: null, classical genetics, synthetic dextrose (SD), increased viability relative to wt after treatment with H2O2; reversed by overexpression of ALD6 or  PMID:33648021
